Organism: Homo sapiens
Source: singleCellBase
Tissue: Esophagus

Markers, PMID 31892341 (3):
- VCAN (versican)
- CD14 (CD14 molecule)
- FCN1 (ficolin 1)

Cell type: Monocytes, Esophagus
Papers: scRNA-seq assessment of the Human lung, spleen, and esophagus tissue stability after cold preservation
